Organism: Mus musculus (genes given as human orthologs)
Source: Harmonizome dataset Allen Brain Atlas Adult Mouse Brain Tissue Gene Expression Profiles
Set type: tissue
Association: gene-tissue associations by differential expression of gene across tissues
Measurement: gene expression by in situ hybridization

High expression (765):
LRRC52, MKKS, KLB, HMOX1, IPO8, DCAF11, LEMD3, INMT, GAL3ST2, JAK3, LRRC47, MISO1, BICD1, UQCRFS1, KBTBD3, CSGALNACT2, TYW3, KLHL9, ZNF616, IGSF23, PRDX5, SLC15A4, CCDC90B, PRKDC, PLEKHM2,
VSIG1, DESI2, CUL4B, OXLD1, AP1S3, TMTC3, NRL, CYP2S1, WDR35, ZNF106, ATG3, ATP13A2, WFIKKN1, ZNF704, OGDH, MUL1, SF3B2, NDUFS1, GAN, HYAL2, RUVBL1, DSC2, PAX4, TMEM61, CEP164,
DDX11, TRIM66, FBXO7, ATP6V1F, METTL15, SLC30A7, SNAP23, RABEP1, ADAMTSL4, COL8A1, CHM, ATP5F1C, MFSD12, FAM174A, ABCA13, GHR, MITF, OR10Q1, TXLNA, AQP1, ANKRD34B, DGKQ, NODAL, ANKS1A, EIF3H,
SUPT16H, MAP4K2, ACAT1, TGFB1, TADA2B, GOT2, SLC22A23, SMAP2, C16orf90, CAPN15, TAF1B, ARHGEF10L, ALDH5A1, EVX1, TMEM192, FXYD1, LAMA1, SLC22A17, PIP5KL1, NDUFS8, DMAC2, RPN1, CCDC43, ACOT4, SYNJ2BP,
MIER3, DLST, KLHDC2, SCAPER, KLF1, NELFB, RABGAP1, PLEKHG3, LIPT2, PLAAT5, LMNTD2, SRP68, PLEKHS1, WDR70, ELAVL1, NFATC2IP, NLRP12, SLC37A1, MRPS25, IL11RA, BOLA1, FOXI2, HDHD3, ADSS2, TMEM127,
ITPRIP, PSMD1, GNAI3, DIP2C, HERPUD1, UCHL5, PLEKHN1, ZNF585A, NDUFAF5, FOXO4, TRAPPC8, LCN10, TBATA, SAA2-SAA4, ITGB2, MAD2L1BP, TMEM139, POLDIP2, LIN52, CFAP36, WDR73, ADH5, NSRP1, PIGX, KCP,
IFNG, TP53INP2, SCG5, TRAT1, AP3B2, DDX1, SERAC1, RPUSD4, SDR16C5, CLPTM1, IPMK, KAT5, TMEM202, TGFB2, LRP5, TPCN2, TTC34, PPFIBP2, FASTKD3, MAP2K7, ENPP4, MAST2, LY6G6C, CA13, OTC,
CATSPER2, UQCC6, ARL5A, MKNK2, ZNF142, COQ3, TMC7, CHCHD1, SH3TC1, UBFD1, DHX37, SMIM23, ASB2, SUDS3, TC2N, LRP6, HNRNPA2B1, PCOLCE2, FANCA, CEPT1, NDUFAF2, CLTC, SRI, ANKRD61, OAT,
ARHGAP44, DECR2, NT5C3B, NDUFAF7, C8G, STIP1, TAFAZZIN, CS, RACK1, WDR20, ZKSCAN5, TASL, ZNF112, ASB14, UCP3, OR10C1, RFXANK, ANGPTL6, CHCHD7, GKAP1, VRTN, C11orf97, NIPSNAP1, PIDD1, MECR,
ZNF341, F5, B3GALT4, SOSTDC1, PCDH9, THEMIS, H2AZ2, RBPMS2, RIT2, MGAT4B, ABCC8, ODR4, POLR3E, SMG7, ALDH7A1, TARM1, UTRN, NEK9, NAPB, RS1, ITGA6, TANGO6, RB1CC1, TAMM41, GPX2,
MSGN1, TINAG, TYMP, CST3, PSMF1, BTRC, PPY, TXN, SPOCK2, ZCRB1, PSPN, DGLUCY, SLC25A39, MARS1, NSDHL, NDUFA10, TM2D2, CEP57, MREG, ENY2, UCK1, SCX, RP1, CISD3, DDX49,
ERICH3, PSME3, PARG, STARD9, PLSCR5, GTF2E1, NUS1, LSMEM1, MROH1, UBE2L3, FZD4, ATG2A, RRN3, MFRP, NAGLU, OLIG3, C16orf86, FAN1, APOO, SPTSSA, PDZD7, GATAD1, PHOX2A, ADAMTS17, MLF1,
TKTL2, UBE2D2, MPHOSPH8, GAB1, BABAM1, VPS35L, VEGFB, NICN1, LAMB1, RAB28, CLK2, F13A1, FOXR1, AIFM2, PRKAA1, LRRCC1, ACY3, TAFA5, PCDHB16, LRRC59, IL12RB2, TCF19, CKAP2L, SAMD15, HEXA,
TTC38, NOX1, SUPT3H, LRRC58, PTDSS1, NKPD1, DCDC1, INO80D, GPATCH11, DNAJA2, NDUFC1, ID1, OSGIN2, ZNF579, GPBP1L1, GML, SCN9A, COL13A1, R3HDML, SGK1, LIN7C, FREM1, COG5, ALDH2, TEDC2,
SAMM50, ING1, INHBA, OGDHL, BIVM, MOCOS, SEMA6D, CLEC10A, DNAH6, COL8A2, KIF9, SNAP47, AUH, AP1M1, PARD6B, KLC4, XPO4, PMEL, COL11A2, PHKG2, FASTKD2, ACBD4, TMEM69, C12orf56, SMG8,
SCGN, MGAT5, WARS1, FAM227A, ZBTB24, ENO1, PKD2L1, UQCR10, DHX29, RIPPLY2, TMF1, ATP13A3, UHMK1, MARCHF10, ZNF597, AARD, SLC39A9, CD164L2, MID1, MNAT1, LOC100505478, HMX1, EPG5, UBQLN4, ETV3,
TAF6, DUSP28, FNDC5, F11R, ERVFRD-1, SLC24A4, UAP1, RRAGB, SEC23A, STEAP2, HYKK, NPRL3, KL, PLEKHG2, VSIG10, NDFIP1, ESRRG, ZNF329, PDE3B, ZNHIT6, DACT1, PPP2R3C, STRA6, AK3, XTBD1,
XPO6, PAFAH1B3, FHOD3, SAE1, GEMIN6, ADAP2, SLC13A4, CCDC61, C1orf146, GFRAL, SLC25A33, KLHL1, BRCC3, YJU2B, OR51T1, UBE2Z, ITPKB, TMEM225, LCN6, YPEL5, DYNLT3, MYPOP, UBE3C, CCDC8, TAAR9,
SMAD1, B4GALNT2, SYCE2, TMT1A, SLC12A6, TTLL7, INSRR, AKR1B1, ACACA, ISCA2, NPR3, CYS1, STRA13, ZBTB4, ZNF827, MAST4, ARHGAP29, DDT, RAVER1, PAQR4, NRSN1, TAF15, ABHD10, RUSF1, SUSD1,
ZEB1, MMEL1, SRP54, DAO, BRSK1, MICALL2, HYPK, AIP, DEFB116, HAGHL, LRPPRC, UQCRHL, LRRC8C, SLC30A5, LTBP3, TMED5, STARD5, PRLHR, ZNF251, AMIGO1, PROX2, TTN, TMEM169, ATP6AP2, RLIG1,
PHB1, HELQ, SLC15A3, GANAB, MRPL10, EPHB4, IDH3G, FAM163A, ZC4H2, DCUN1D4, KMT2A, PHF6, HMX3, MRPL34, TMEM43, AZIN2, ENO3, SPESP1, RNF6, UGT1A6, MCM8, TRPM7, KPLCE, TUBB1, CCDC97,
ZNF276, RMDN3, IFNK, PPHLN1, PIK3C3, PRORP, YPEL4, BBS1, OVCA2, MKRN2OS, ELOVL7, SGMS2, KLK14, RIN3, KRT12, KCNH2, ZNF846, ZBTB49, FUNDC1, RHOJ, PTPRC, ZNF8, EXOC3L1, LASP1, WDFY3,
CPT1A, NACC1, OAS3, MOB4, DNAJC9, PIK3CB, DNAJC6, ALS2, KCTD14, PM20D1, TIMM8B, DCUN1D5, IDH3B, BEND3, TMEM250, ACAD8, MSH6, PSMB7, LIN9, OXCT1, SLC67A2, LMNB1, TRPM5, GSPT1, MTPAP,
ATP8B1, TPD52L2, GTF2F1, ACAD9, TRIM26, OTX2, MGRN1, GFRA4, CNDP2, NXF1, CRISP1, EIF3K, YTHDC2, TBC1D1, IDH3A, LETM2, PRRX1, RNF222, IFT81, CCT4, CAPN7, ESF1, COPS6, ST8SIA4, TSC1,
MFN2, PGCKA1, BLOC1S1, CYP4F2, PCSK4, BCLAF3, MRPS6, HADHB, FGGY, KPNB1, PLCL1, ANTKMT, BICC1, NOP10, CCT2, TAS2R38, STX12, A2M, RGN, PARN, CHCHD4, USP29, PSMD13, DMBX1, CDC5L,
CABP7, ZC3H7B, PKHD1L1, IFT22, TADA3, MINDY1, ARMCX5, ZNF35, GAS2L1, EIF1B, CADM1, TTC33, SAT2, INKA1, PMVK, SMO, SLC35B3, GPI, HFE, PRMT9, UROD, BORCS8, GDF10, USP49, DEXI,
INTS11, ADPRH, PREP, YTHDF1, BPIFB1, STX17, RBBP5, RPRD1B, CTNNBIP1, TEX55, LRRC34, IFT27, TNFSF8, COG7, TMCO1, FIBIN, FAM111A, CA5A, PTCRA, GFER, POLDIP3, DPYSL2, ZFTRAF1, FDPS, NIT1,
SLC35B1, RGS17, CFAP300, IQCH, TAF11, PRR32, SLCO5A1, GEMIN5, NRSN2, LAMC3, LGALS4, MMUT, PIGT, LZTFL1, AIF1, APOL2, C2orf68, RPF1, NTRK1, NFRKB, FDXACB1, POLR3K, DENR, TMEM201, MRPL22,
SLC25A36, MPP4, GAS6, CYTH4, NSD2, GOLGB1, SH2D1B, NKRF, PEX11B, PCM1, GPSM3, PTBP2, QNG1, DIS3L, FAM53C, PATJ, PHGDH, ACOT13, IGSF5, ATG14, OR7A17, DHX9, SCG3, HIGD1B, FAM170A,
LYRM4, CLEC4D, RPS27A, OR1S1, MTHFS, ZDHHC22, SREBF1, ELAPOR2, MSRB3, METTL26, ATXN10, AGO1, GLS2, ZNF628, NDUFA8, CFAP65, DNPEP, DCAF8, NUP98, TMEM237, GBGT1, FBXO41, CCDC34, STK38L, STAU2,
H3C8, ATP11C, CDR2, EIF3J, SPMAP2, SARAF, RBFOX2, SLIRP, FOXP4, KLHDC9, CDKL1, COG6, SFXN4, TRMT2B, PRKRA

Low expression (526):
HSD17B4 PRMT2IP APPBP2 F2RL1 SERPINA1 DHRS11 NXNL1 NR4A1 PLPPR5 GTF2E2 DHFR TUBG2 METAP2 ARHGEF2 RCC1 EIF3M NABP2 RPAP2 CDCA3 TLCD4 DAB1 NOP16 BTBD3 NUP88 MTERF4
TTC8 THAP1 SIRPB1 DDX39B EPN2 BSND PRKCZ LECT2 GDF6 ERLEC1 PUM1 SP110 AREG TRAF1 ALAS1 SCN5A ATP6V1B1 MED29 TMEM144 LHX2 RSF1 ANAPC16 VPS37C ARHGAP17 ESM1
SNX11 KRAS REEP3 E2F1 CRTC2 MORC1 SMC5 SNU13 TMCC3 SKA2 FUBP1 INF2 HOXC12 SNX24 CHMP7 MATN1 DOK3 ITGB7 POLR2H NNMT SPATA32 HINT3 LPAR3 SSX2IP SMTNL1
RNPC3 GPR26 SLC16A11 KCNJ6 PLA2G15 CBX2 RABIF HHIPL2 SPATA2L ARAF PDE6A CRY2 SAP18 RTP4 MAP7 CD5 BSPRY DHX33 RBM11 ZNF22 RPL11 WDR45B NMD3 NEUROD4 KMT5C
BKGD CDCA5 CDC42EP1 SLC30A4 HBS1L EIF3B AUP1 SUMO2 TRIB2 EMC3 MRPS17 MICAL2 EVA1C SHTN1 HMCN1 GCH1 AGPAT1 NUP42 STMN4 POLR1G CPT1B SUGP2 CCN5 RNF122 NUDT2
SLC17A9 PLEKHO2 ZSCAN20 PHF23 TENM4 RCAN1 RNF180 POLE3 OR5A1 CHRNB2 AVPI1 SCLY MGAT1 SERPINA12 ERCC3 GRPR MYOZ1 UCMA NTMT1 KCNK10 ADAT1 YIPF5 MIOS HS3ST1 ACO1
GATD1 PPP1R7 ZBTB33 PAN3 FBH1 STAT5B DPYD CHCHD6 PROZ ZMYND11 TMBIM6 SRPX2 MDFI PIK3R6 DYNC1LI1 SSRP1 CCDC77 PHF14 CZIB PACRGL IFRD1 SFSWAP SNRNP70 EXOSC7 AMBN
RER1 SYS1 MANSC4 CACNG3 MISP KDM3A ASIC4 LRRC42 INPPL1 THOC2 FGD2 RP1L1 B3GNT3 NUDT21 ZFYVE1 VILL LINGO1 RHEBL1 SLC3A1 LYRM2 CILK1 RPUSD1 FAM110A KCNH5 ITGAV
PHTF2 TSPAN10 VMAC MRPL36 GALNT18 SPTLC1 GIMAP6 EFNA5 UCN3 ERBB2 GDPGP1 B9D2 RGMB SDS RFX7 RSBN1 HABP2 FIZ1 C5orf52 NR3C1 TSPYL1 FBP2 MFAP2 OR2T8 PRDM9
NATD1 PALM QPCT USP1 CYP3A5 IGSF3 SSR3 G6PC2 PPP1R9B GCK PUM3 VSIR PSMD4 TBC1D10A PADI6 CSN3 B4GALT6 CASP16P TRHDE GPR39 RAD54B SFXN2 VTI1B TLE3 ELL
RFC3 STIM1 STRIP1 CTSE OR10P1 UBE2T LOXL3 ENOX1 FAM133B HRAS CDK19 EYA2 MEPCE PCDHGA12 PRRT4 VASH1 DYRK1A PLK4 BLK CCDC125 HOOK2 ALDH3A2 NUDC YIPF4 EMP3
ZNF426 GNMT TRIM68 CDC42SE1 DCTN6 GOLGA7 ECT2 MCOLN3 PFAS GABRB2 KCNK16 RNF144B C1orf56 LMBR1 P4HB POU2F1 HYAL1 CA4 PRPF19 TMC8 CHST4 DPF1 SOBP MCM5 SESN2
SPRY4 EFCAB6 GRIN2B LRRC26 HSD17B13 SSH3 DNASE1L3 KANSL1 FNDC7 RBM8A AVP SLC1A2 MACIR GSTM3 FERMT1 LYPLAL1 METRNL UBL7 VMA22 CBR3 EDARADD DERL1 EXTL3 TRPC4 CD7
IQCF5 RBSN LZTR1 S100G SERBP1 SMG5 SH3BP2 FIGLA EDF1 GPR17 TSPAN9 KLF15 SCAMP4 SIRT3 FBP1 WAC FLCN RIOK2 BCL11B ANKRD49 P3H3 TRIR EXOSC10 MPDU1 CLVS2
EIF4EBP1 CAVIN3 BNC1 RNASEK MRPS16 DCTN5 CXXC1 TAOK1 TBC1D16 APIP C10orf53 PRSS23 RBMX2 RAD51AP1 TOMM6 MAPKAP1 N4BP2L2 PFDN2 FAM20B DGKK GYPC MAT2B RFC4 COMT LRRC40
CINP SGCE MIMS2 SLC66A1 EAF2 SLC36A2 CERT1 KAT2A ZDHHC4 RRP7A SHISA5 HSD3B2 CENPB PCDHGB3 FBXW4 ACSM2A TBPL1 KLHL10 SLCO4A1 FAM32A NAB2 SEBOX HP CARD11 PLA2G3
DSG1 MED27 DIABLO GFPT2 EIF4EBP2 UHRF1 BRINP1 GAB3 CCL21 FGD6 TNNI3 CNOT10 DGKG CHST6 SH3RF2 CYRIA ITPRID1 SLC22A14 CNFN REXO2 ADAT2 FHL2 AIPL1 TAGAP ST8SIA6
P3H1 FGF9 POGLUT2 MRPL38 CCDC59 APOC4 ZNF282 CDH4 TMEM179B AGPAT5 TRAPPC2L GPR3 PCDHA7 MTMR9 TCEAL7 NUDT15 RORB SPP2 PLEKHG5 PRNP RPL21 INPP1 ADA RNPEPL1 MCOLN2
MCM7 OSBPL6 PRSS46P SPIC HACD2 POLE2 PAFAH1B2 LYZL1 TM9SF1 TIMMDC1 SUN5 YJU2 ACOXL NXT1 ADH7 INIP SH3YL1 KRT13 MICAL1 RSU1 CD68 PROC MAGEH1 EEF1G IFFO2
APBB1IP MELTF ARPC1B POP4 PKM ATP6V0A4 CTU1 GLE1 LUC7L C6orf62 FAM171B RHOBTB3 ECHDC1 DYNLT4 RABEPK GNAI1 PICALM SENP3 IL2RB NCAPH TCL1A PDLIM1 PHF21B ARID4A CD38
DAB2IP FXYD7 CDKL5 CPT1C PLB1 AKIRIN1 FNBP4 DUOXA1 TMEFF1 IL31RA COL23A1 NARS2 CNGA1 FASLG EIF3I FOXB1 C3orf70 MLLT3 ALG3 DAAM2 ELMO2 CNNM4 MYT1L ASPHD2 NCK2
UBE2H

Gene list: periventricular stratum of r7Ve
